microRNA set: inorganic cation import across plasma membrane (GO:0098659)
Species: Mus musculus
Database: miEAA, GO Annotations indirect mature

microRNAs (18):
mmu-miR-297b-5p, mmu-miR-362-3p, mmu-miR-329-3p, mmu-miR-466f-3p, mmu-miR-568, mmu-miR-703, mmu-miR-297a-5p, mmu-miR-466i-3p, mmu-miR-15a-5p, mmu-miR-324-3p, mmu-miR-3074-5p, mmu-miR-466m-3p, mmu-miR-297c-5p, mmu-miR-337-3p, mmu-miR-466o-3p, mmu-miR-1950, mmu-miR-136-5p, mmu-miR-664-3p
